Principal cell, Kidney
Mus musculus, CellMarker 2.0

Cell Ontology: CL:0005009
Papers: Single-Cell Profiling Reveals Sex, Lineage, and Regional Diversity in the Mouse Kidney. Developmental cell 2019 (PMID 31689386) | Single cell regulatory landscape of the mouse kidney highlights cellular differentiation programs and disease targets. Nature communications 2021 (PMID 33859189) | Snapshots of nascent RNA reveal cell- and stimulus-specific responses to acute kidney injury. JCI insight 2022 (PMID 35230973)
Tissue: Kidney
Condition: normal

Marker genes (5):
- Fxyd4 (FXYD domain-containing ion transport regulator 4): experiment (PMID 33859189)
- Aqp2 (aquaporin 2): experiment (PMID 31689386, 33859189, 35230973)
- Aqp4 (aquaporin 4): experiment (PMID 31689386, 35230973)
- Hsd11b2 (hydroxysteroid 11-beta dehydrogenase 2): experiment (PMID 31689386)
- Aqp3 (aquaporin 3): experiment (PMID 35230973)
